protein heterodimerization activity
Candida tropicalis MYA-3404, Gene Ontology annotations

Binding to a nonidentical protein to form a heterodimer.

Identifier: GO:0046982
Parent terms: is a protein dimerization activity
Aspect: molecular function
Evidence codes: IEA electronic annotation

Genes annotated directly: enables, IEA (30):
- CSE4 (centromeric DNA-binding histone H3-like protein)
- CTRG_00709 (uncharacterized protein)
- CTRG_02049 (uncharacterized protein)
- CTRG_02619 (uncharacterized protein)
- CTRG_03191 (chromatin modification protein)
- CTRG_03568 (uncharacterized protein)
- CTRG_03979 (uncharacterized protein)
- CTRG_04739 (uncharacterized protein)
- CTRG_05681 (uncharacterized protein)
- DPB4 (DNA polymerase epsilon noncatalytic subunit)
- HAP3 (Hap3p)
- HAP31 (Hap31p)
- HAP5 (Hap5p)
- HFL1 (DNA polymerase epsilon noncatalytic subunit)
- HFL2 (negative cofactor 2 transcription regulator complex subunit)
- HHF1 (histone)
- HHF22 (histone)
- HHT1 (Hht1p)
- HHT2 (histone)
- HHT21 (Hht21p)
- HTA1 (Hta1p)
- HTA2 (histone H2A)
- HTA3 (histone H2AZ)
- HTB1 (histone H2B)
- KAR3 (Kar3p)
- NCB2 (negative cofactor 2 transcription regulator complex subunit)
- SPT3 (transcriptional regulator)
- TAF19 (Taf19p)
- TAF60 (Taf60p)
- USO5 (Uso5p)
